Organism: Homo sapiens
Source: Harmonizome dataset HuBMAP ASCT+B Augmented with RNA-seq Coexpression
Set type: cell type
Association: gene-cell type associations from curated genetic association studies
Measurement: association by various assays and literature curation

Genes (11):
- CD19 (CD19 molecule)
- CX3CR1 (C-X3-C motif chemokine receptor 1)
- CXCL16 (C-X-C motif chemokine ligand 16)
- CXCR4 (C-X-C motif chemokine receptor 4)
- FCGR3A (Fc gamma receptor IIIa)
- FCGR3B (Fc gamma receptor IIIb)
- HES4 (hes family bHLH transcription factor 4)
- IFITM3 (interferon induced transmembrane protein 3)
- LST1 (leukocyte specific transcript 1)
- MS4A7 (membrane spanning 4-domains A7)
- NCAM1 (neural cell adhesion molecule 1)

Gene set: Blood_CT2_CD16 monocyte
